Organism: Bos taurus
Source: Gene Ontology annotations
Aspect: cellular component
Evidence codes: IBA biological aspect of ancestor; IEA electronic annotation; IPI physical interaction

Genes annotated directly (5):
- CLTA: part of, IPI PMID:15502812; IEA
- CLTB: part of, IPI PMID:15502812
- CLTC: part of, IPI PMID:15502812; IEA; IBA
- VPS33A (VPS33A core subunit of CORVET and HOPS complexes): colocalizes with, IEA
- VPS41 (VPS41 subunit of HOPS complex): colocalizes with, IEA

GO term: clathrin complex
A protein complex that consists of three clathrin heavy chains and three clathrin light chains, organized into a symmetrical three-legged structure called a triskelion. In clathrin-coated vesicles clathrin is the main component of the coat and forms a polymeric mechanical scaffold on the vesicle surface.
Identifier: GO:0071439
Synonyms: clathrin triskelion
Parent terms: is a membrane protein complex; part of clathrin coat
